Familial hematuria
Homo sapiens, DisGeNET, all sources

UMLS: C1305904
Class: Disease or Syndrome

Score 0.1 to 0.3 (2):
- COL4A5 (collagen type IV alpha 5 chain)
- LAMA5 (laminin subunit alpha 5)

Score below 0.1, mostly text-mined (21):
- COL4A4 (collagen type IV alpha 4 chain)
- COL4A3 (collagen type IV alpha 3 chain)
- NPHS2 (NPHS2 stomatin family member, podocin)
- ACTN4 (actinin alpha 4)
- SCARB2 (scavenger receptor class B member 2)
- FN1 (fibronectin 1)
- ITGB4 (integrin subunit beta 4)
- LAMB2 (laminin subunit beta 2)
- LAMB3 (laminin subunit beta 3)
- LMX1B (LIM homeobox transcription factor 1 beta)
- MT-TL1 (mitochondrially encoded tRNA leucine 1 (UUA/G))
- MYH9 (myosin heavy chain 9)
- PLCL1 (phospholipase C like 1 (inactive))
- TRPC6 (transient receptor potential cation channel subfamily C member 6)
- WT1 (WT1 transcription factor)
- APOL1 (apolipoprotein L1)
- CD2AP (CD2 associated protein)
- SMARCAL1 (SNF2 related chromatin remodeling annealing helicase 1)
- PDSS2 (decaprenyl diphosphate synthase subunit 2)
- INF2 (inverted formin 2)
- CFHR5 (complement factor H related 5)
